# HCC33

Organism: Homo sapiens
Source: Harmonizome dataset Klijn et al., Nat. Biotechnol., 2015 Cell Line Gene Expression Profiles
Set type: cell line
Association: gene-cell line associations by differential expression of gene across cell lines
Measurement: gene expression by RNA-seq

cell line derived from lung (Cancer Cell Line Encyclopedia)

High expression (1643):
RLF, ZNF605, KLHL17, COL9A2, DAAM1, UBE2J2, NRIP2, C1orf159, DDHD1, PXMP2, CHFR, ANKLE2, LYSMD4, NOC2L, DDX51, POLE, NOC4L, FAM184A, EP400, PGAM5, FBRSL1, GOLGA3, MFSD2A, ZNF26, ZMPSTE24,
SAMD11, NNAT, EP400P1, DNAAF3, SRSF5, BLCAP, ZNF213-AS1, SMARCAD1, ITFG2, FRYL, OBI1, NT5C1B, GTF2I, ARHGEF9, C21orf58, TEX30, CHAMP1, NAT14, VANGL2, TFDP1, SKOR1, TRIT1, LOC100506314, ZBTB18, ARHGEF7,
PANK4, MIR4793, WASF1, MYCL, MYO15A, RND2, C1QTNF12, ABCA5, SDF4, B3GALT6, LDB3, ADPRHL1, ALX3, RDH14, NT5C1B-RDH14, AMN1, STIL, DCUN1D2, ZNF384, GPR156, POMT2, BAG5, SP2, RC3H2, ZNF620,
CCP110, CAP1, ARHGAP21, B3GNT4, LOC729088, HNRNPDL, TMTC4, PKD1L2, SRSF6, PROCA1, DYNLT2B, MYO6, ZMYM2, MAGEF1, CLCN5, SAXO6, GDF9, CCER2, PTENP1, LRRC37B, HDGFL3, DNAJC27, ELAPOR2, NCOA5, ACVR2B-AS1,
SF1, LOC100289511, ANKRD10-IT1, RAB11FIP3, CENPV, RAVER2, DIS3, KALRN, BRSK1, FAXC, C17orf75, PDZD7, SEPTIN11, PNN, CEP192, MEX3A, MRFAP1L1, NECAP1, RBM26-AS1, RASD2, SRGAP3, NAALADL1, LOC401010, PPM1E, IQCH-AS1,
TMOD2, RHNO1, SPTBN2, C2orf81, POLR3F, DCHS1, ZKSCAN2, ANKRD10, ALPK3, LOC100507424, ING4, ENY2, CFAP298, WWP2, RBM4B, ACE, ZXDC, CDC7, RTN4RL2, ENO2, REM2, PCID2, PAQR3, CMTM7, PPT1,
CELSR3, FOXM1, BCLAF1, NHLH1, CLUL1, LIPT2, TMCC2, EPC2, RBM26, VWA5B2, LOC100130219, SS18L1, GSK3B, SHISAL2B, PTBP1, WBP11, ATL1, ATP8B2, B3GAT2, FBXL14, DYDC2, STOX1, LINC00641, TXNDC16, HES6,
SNHG28, ZNF236, CBX3, CACHD1, SIX1, MZT1, ZNF821, CACNB2, GPRIN1, CDH23, LOC100653137, LOC93622, B4GALNT3, KMT5C, USP1, AGAP1, MIAT, HCFC1, ONECUT2, CKAP2, CORO2A, ROBO3, ATRX, ZNF232, FAM193A,
SSX2IP, LINC01061, PCNT, C17orf100, CDH24, LINC01089, ZNF132, GPR137C, PCBP4, DYRK1A, DQX1, RAD51AP1, ARGLU1, EXOC5, UTP14C, WNK1, MAGI1, YTHDC1, TRPT1, SNORD84, HIP1, PHC2, AUTS2, PSIP1, GMEB2,
TBR1, CIB2, ZNF10, FNDC5, ZNF551, KIAA1328, SUPT16H, PAGR1, PTOV1-AS1, SESTD1, NASP, RBM25, REC8, TUBGCP3, PNISR, LINC01521, UBE3A, MARCKSL1, SUZ12P1, CASP8AP2, STRAP, H1-10, POU2F1, PBRM1, SEMA6C,
PLEKHA5, IQCC, MAD2L1, PRXL2A, DDX11, KDM5A, WDR27, KCNIP4, LCMT2, ING1, HNRNPUL2, MIB1, FUBP1, UPF3A, CBX2, ZNF837, SRRT, ZNF385A, HMGA1P8, DMTF1, BEX3, FANCI, GTF2A1, CFAP57, HYLS1,
LOC731605, BEND3, SFT2D3, LOC100129917, CAVIN4, ACVR2B, TSPYL4, CDCP2, LMNB1, MCM2, LOC100129148, MICAL2, GPR62, TRIM52-AS1, FLJ13224, MED12L, ID2-AS1, ZNF8, INKA2, SMAD4, HNRNPH1, LOC730098, MIR3605, ZBTB5, PRO0611,
INE1, LOC100507437, NOTCH4, DDX11-AS1, ZNF324, CBX5, GFI1, TMEFF1, RBMX, ZNF3, RAD52, SMAD9, LOC100507520, MSANTD3-TMEFF1, RIMS3, FSD1L, ZSCAN30, PSMA3-AS1, CACNA2D2, ODAD4, DPY19L2P2, PARP6, SINHCAF, HERC2, HNRNPA1L2,
CGNL1, HTATSF1, VESTAR, PIBF1, AMOTL1, FOXO6, ADNP2, SCARNA13, LRTOMT, PRELID3A, TPGS2, USP5, RCOR2, CBY3, CFAP44, ZGRF1, LINC01004, TOB1-AS1, ABHD13, HDAC6, SLC36A4, C9orf72, PDPR, POLA1, CTPS1,
ZNF397, AFG3L1P, EML5, SIX4, EPC1, HNRNPA0, ZNF268, CYB5R5, CHKB-DT, CHN2, ATN1, ZSWIM6, SMC1A, LOC400099, TNIK, HNRNPR, DLL4, MTMR4, MTCL3, FLJ38717, CARMIL3, SP4, TMEM121B, UNK, SPATA31H1,
NFYC-AS1, LOC100127974, DIDO1, RPS6KL1, ARHGEF26, TBCCD1, ZBED11, PAXBP1-AS1, THBS4, MARK3, PHF10, TCP10L, AK9, ENO4, GIGYF1, MOB3B, IDH2, EFR3B, BRSK2, CNTLN, ZNF141, RBM15B, HDAC2, TPP2, NRDE2,
GRIPAP1, ZNF497, CUL4A, HMGB2, SCML2, CHD4, DNAAF2, PROX2, HOMER2, LOC100294145, MTURN, PCGF1, LOC100506730, VCF2, ACVR2A, SYT2, LOC283588, SYP, SYTL2, WBP11P1, BICD1, DNAJC3-DT, DMXL2, TCERG1, SECISBP2,
NRIP1, ENOX2, DMAP1, CREBZF, PABPN1, SRRM1, LUC7L2, TTC3, RAP2A, BCL2L2-PABPN1, SNHG10, MED17, SBK1, ZSWIM5, GID8, NRF1, STX1A, SCAF4, LRRC37A4P, HNRNPD, PPP1R3E, THAP9, CCNT2-AS1, SCAMP5, FBXO45,
U2SURP, OTUD3, USP11, LSM14B, TRIM45, H1-10-AS1, CCDC14, UBN1, TPI1, IPO8, COQ7, RBM4, BRICD5, ZNF154, BIVM, ALG11, LRTM3, ZBTB14, APBB2, ZNF512, PDE7A, PARP1, RBBP8, TMEM151B, ZNF292,
CABLES2, PHOSPHO2-KLHL23, LUC7L3, BAZ1B, PIP4P1, SLC30A9, ZNF362, ZNF778, TMEM39B, TOPBP1, SLC25A53, SHF, ARMC8, BAZ1A, KLHL23, PACS2, RFX3, HP1BP3, CHD7, GBA2, IFT122, EZH2, ERI3, MACROH2A1, E2F1,
MAGI3, TUBG1, ACER2, LOC729162, DXO, POLA2, TRAPPC10, ZNF124, ZC3H14, RTN3, CDCA5, OIP5-AS1, UNC79, TRA2B, CPSF6, YLPM1, CCDC77, USP49, RFC4, PAX6, CBX3P2, SMAD1, THSD1P1, CTBP1-DT, RBM23,
DHRS12, IVNS1ABP, MTMR7, CFAP61, SIAH1, DNM1L, ATXN7L3B, ZNF446, LSG1, ACYP1, TUG1, NCAPD2, LOC100652758, PHF14, SMARCA5, SPTBN4, RNF138, LOC100507577, RBM10, G2E3, SRSF1, NDRG4, LOC256880, SDR39U1, SFPQ,
LIG4, HUWE1, ZNF814, ARL6IP6, DGCR8, SAMD1, LRRC45, TMEM97, HPCA, DAXX, GRK4, PDZD4, EHMT2, SCNN1A, HNRNPA3, DNMT3A, PPM1D, MTMR9LP, LOC100506127, HMGN1, SPEN-AS1, ZNF519, LOC100130428, CCNT2, PIANP,
SATB1, RNF38, C2orf92, UBR7, ITGB3BP, CTDP1, ANKRD24, PHF2, KIDINS220, MRPL51, PCGF3, TXNL4A, KAT14, MYCBP2, DTX3, FLJ22184, HEXD, CCDC87, PIP4K2B, COG1, C15orf61, FBXO15, ATP8A1, PLA2G12A, KAT7,
ATG2B, ATXN2L, MYEF2, HDAC5, WHR1, PGF, GNG3, KLHL2, PRPH, KLHL11, CLASP1, CITED1, BSN, PPM1G, DHX35, CDH26, ZNF543, CRACD, HSF2, C1QL3, MFAP4, CTBP1-AS, MAP2, TMC2, ZNF544,
PCIF1, NAPB, TEX14, BOD1L1, SPINDOC, NSG1, RBFA, XRCC3, STARD4, ATP6V1G2, CPSF7, EFHC1, CNIH2, FIZ1, KLHL7, NDUFA9, ZC3H12C, MACROH2A2, TBC1D24, KLHL42, CTBP1, JADE3, SRSF7, DUSP8, GEMIN8P4,
ZNF548, MORN4, BORA, DCAF16, APEX1, TLCD3B, BCL7A, SERAC1, SLC66A2, GPR155, THOC6, MYADML2, SYNE1, MAPT, TSSK4, CACNA1I, PLK4, SDHAP1, CAMSAP1, ZNF417, SRRM3, KBTBD2, ZNF713, KIF5A, ZNF726,
LANCL2, NEURL1B, ARG2, POM121, ILKAP, SON, PDE6B, C10orf95-AS1, PCNX1, NDUFB11, TAF6L, PIMREG, KPNA5, EIF4E3, PJVK, WDR7, MIR4292, ATAT1, NAA40, SRSF11, POLI, TYW1B, LINC00526, THOC1, H3-3B,
CASC3, CEP131, ADGRV1, KIAA1958, PHOSPHO2, LOC100507217, ARRDC3-AS1, ZNF639, BRD3, FECH, CCNJ, GLCE, TXNRD3, LOC284009, DDX10, TMEM184A, MAPDA, NUDT3, ZFHX2, CFAP20DC, PDXP, KLF12, LOC100287808, MSL1, DOP1A,
SCAND2P, PLIN5, CCDC92, MTX3, LINC00999, ICA1L, HK1, TRIM46, LOC100506538, FAM222A, RELCH, GAREM2, ZNF445, KMT2C, SREK1, ZRANB2, NBEA, NHSL1, NUCKS1, LINC01134, GNRHR2, FOXC1, SELENOI, SLIT1, FBXO5,
ZNF76, GPRASP3, LUC7L, MIR4749, NME9, AHI1, TYMS, TDP1, RBPJ, ENAH, MESP1, DICER1, FZD3, FAM227A, ZNF483, TSHZ1, SYNRG, SRRM2, FYN, DHRS7, MIR1279, METTL3, RBBP4, PAXBP1, CFAP119,
SMA4, NKAIN1, BICDL1, HMGN2, PPP1R10, DNAJC9-AS1, SYN1, CTPS2, THRAP3, ATAD5, MEX3B, DLGAP3, TIGD4, ZNF254, NCAPD3, MIS12, GUSBP15, DCAF7, RBM14-RBM4, NIM1K, ARL16, POM121C, HAUS3, VASH2, KIFC1,
GAL3ST3, PRPF39, MIS18BP1, BRD8, MNT, SNN, SPAST, VPS8, DICER1-AS1, RDH12, ATP6V1G2-DDX39B, TMEM128, CASTOR3P, SNORD118, SLC25A29, JAM3, RAB28, CDK5RAP2, NSUN5P2, FAM171A2, PGRMC1, DRC8, CHRM4, CAMK2B, CDKN2C,
DPH7, TTLL9, CHRNA3, ZNF775, KCNMB3, ZNF646, TUBB2B, FHL1, RCC2, SOCS4, SOCS7, RNF157, CDK5R1, CCNE2, NT5DC2, TIA1, GNB3, B4GALNT4, TMPRSS6, CEP85L, KYAT1, IPO9, PPP1R3F, ZNF670, MIR4745,
DCUN1D4, SEMA6A, PASK, SCAF8, YAE1, CBFA2T2, ARHGAP33, RNU7-1, GDI1, SLC71A3P, CFDP1, BRPF3, LARP1B, PHIP, SNRNP200, TEDC2, KDM1A, PTOV1, MDH1B, TYMSOS, CCDC88C, ATXN7L3, IGFBP2, PSD, GDAP1,
SMC6, SPAG5, SKA2, ZNF84, ANP32A, ZNF644, VAMP2, NSUN5P1, NFYC, UCKL1, HSBP1, MIR641, ZNF24, RNF157-AS1, CCDC171, KHDC1, STXBP5L, DDX39B, DLK2, SMAP1, LOC100506071, BLM, DCAKD, IQCH, POLD3,
SMARCE1, DHX15, CDCA7L, CKB, KAT6B, PDXDC2P, CPSF2, PPM1L, LRRC74BNL, KYAT3, ENOSF1, PNCK, LRRC27, KAT8, ST7-OT4, CTCF, MIR3934, MED28, NXF1, IFT81, RTL6, ATXN7L2, AGRN, MZF1, SAC3D1,
LCORL, RAMAC, GRIN3A, MPHOSPH8, SUPT7L, CACNA1C, ACTL6A, ARRDC3, ADNP, FAM117B, GEN1, CFAP210, SMCHD1, POPDC2, LOC100506753, USP42, SNX19, PATZ1, PLEKHO1, NAXD, SASS6, TSTD2, MIR17HG, ZNF785, GNG4,
ALMS1, ZNF776, APOM, CLSPN, YPEL1, UPF3B, COCH, ZNF512B, FOXK2, NEBL, ACAT2, ANP32A-IT1, PIN4P1, ZNF248, MAGI2, HMGB3, INTS6-AS1, ACIN1, SARM1, OLMALINC, KHDRBS3, MED25, FKBP4, PGP, WDR6,
URB2, MARCHF5, HNRNPUL2-BSCL2, CFAP43, MAPK8IP1, STX1B, CELF3, ZFP90, BRD10, GAPDH, CNOT6, PRRT2, MATCAP1, PER1, STMN1, PGAP1, PRC1, MTA1, MAPK1IP1L, ADAM22, GLYR1, SKIDA1, SCHIP1, CTXN1, FAM131A,
PRP4K, LIG3, DGLUCY, FRMD3, MADD, PFKFB1, N4BP2, MAST1, IQCJ-SCHIP1, FBXL3, MYBL2, SLBP, GPATCH2L, RAB3B, IFT140, CHD5, PARD3B, TUBA1A, PPP4R3A, ZBTB12, STIM2, PRC1-AS1, CDCA3, BIVM-ERCC5, USPL1,
ZMYM3, AMH, MGA, PNMA1, GUSBP2, HNRNPH3, CAMK2A, FERRY3, MGC15705, DZANK1, DEPDC1B, RIBC1, ZNF592, RNF214, PARD6G, ZNF33A, CDCA8, CPSF4, MTNAP1, EEIG2, SAP30L, ZNF326, NKIRAS2, PHB2, ZNF516,
FAM76B, LINC00539, PLCG1, DNALI1, TRRAP, KLHL25, ZNF638-IT1, MCTS2, RAI14, GRIP2, SNRPD1, SETD5, OSCP1, SNORD4B, NUSAP1, FRS3, ATP6V0E2-AS1, HINFP, SSBP3, TRMT61B, GPRASP1, DTNB, MIR573, ZNF510, RAB2B,
RHBDL3, NIN, LINC01816, SCARNA15, GABPB1-IT1, LOC100128361, CHRNB2, ZNF138, MSX1, FAM120A2P, KCNQ4, BTBD7, JADE1, RNF168, PCNX2, LYSMD2, CPLX1, MAP1B, SMARCC1, VMA12, H3-3A, LOC728752, ZNF589, MREG, MCM7,
ACLY, CPSF3, LOC100128288, EXOC3L1, FGFBP3, NT5M, MIR25, CISD2, MIR4453HG, CEP68, DLGAP5, CCDC136, ZIC2, CAMK2N2, ZNF250, ETAA1, EVL, LOC100270804, MBTD1, CHN1, RNF32-DT, DDX5, SETMAR, ZBTB8A, LOC100505932,
CRLF1, RBAK, DDX24, BCOR, ING3, TRA2A, ATAD2B, LINC01144, ZNF407-AS1, CHRNA10, TP53BP1, EYS, MEF2A, DPY30, WNK2, WTAP, KIF24, FAM234B, SRP9, ELF2, TIAM1, GABPA, FAM47E, DKFZP586I1420, LIAT1,
RCN2, ILF3, OSER1-DT, POLR1HASP, CHCHD3, FAM120B, C10orf95, YIPF6, BMI1, C4orf46, FAM184B, PSMC3IP, SETD1A, ST7-AS1, STARD4-AS1, GNAO1, AP4M1, KCTD3, IQCB1, LOC100128416, L3MBTL1, BUD13, ZNF48, TAF11, ERV3-1,
LOC100506379, FCHSD2, RALGAPA1, SYT11, OFD1, DYNLL2, LOC100653061, NGRN, QSOX2, DENND11, PRKX, ZNF532, PPFIA4, LOC389906, MDN1, VRK1, CCAR1, PET117, CDK5RAP3, TTC23L, ID2, NAIP, DOC2A, GOLGA8A, REEP1,
CELF1, CENPH, TRIM62, GTPBP1, MIR4723, GZF1, IQCN, SPICE1, CEP162, ZNF559, LPGAT1, NDUFA5, CCDC15, HCN3, ZNF202, STAG2, ARL10, ADGRB2, LOC643387, RALA, PPIA, CABLES1, ANKHD1, GMDS-DT, TOP2A,
LOC220729, EMILIN3, SPTB, STRIP1, KHDRBS1, RASL11B, FGGY, C2CD3, CHD2, DISP2, CDHR2, DLG5-AS1, KLHL15, RSBN1L, LINC00265, TFCP2, PHF8, NUF2, SRCAP, OPA1, CDC16, BRD2, PPM1A, TGIF2, LRRC28,
AFDN, ACTR5, SMARCB1, ARHGEF39, E2F2, THYN1, KANSL1, MTHFD1, GRIN2C, LRBA, PDE2A, LOC150776, UBE2K, ARID1B, RLIM, COL2A1, LOC645513, ARR3, ZMAT2, CUTA, TAPT1, CHD6, TMEM169, THOC2, EWSR1,
WDR35, FLVCR1, PVRIG, FOXRED1, ZNF219, SRSF2, RMI2, LOC100507656, HERC2P10, CEP44, USP48, RMND5A, PRR3, NDUFA6-DT, ZNF117, JARID2, ZNF764, EFNA3, RBM14, MYBPC2, CDC5L, PIM1, SLC24A5, MED21, PCLO,
NCBP2AS2, MTHFD2L, TULP3, RAB26, LINC01431, ZDHHC4, ZSCAN21, SSC4D, C9orf163, LINC02210, TMEM94, RPP38-DT, NUP153, GPSM2, CCDC39, DHX9, ZNF565, DHPS, CENPF, MMP11, CHAF1B, LIN52, MIR3198-2, SEPTIN7P2, C20orf204,
ANKHD1-EIF4EBP3, WNT4, SYNC, HNRNPH2, PKIB, TAPT1-AS1, COMMD3-BMI1, CFAP70, ACMSD, VBP1, PLPPR3, VPS26B, ZNF211, TMPO, UBTF, HP11026, DPY19L2P3, C1QTNF3, TAF1A-AS1, SLC46A1, OTULINL, PIWIL4, GOLGA8B, RNF138P1, NINL,
CDKL3, FKBP3, HIRIP3, PHACTR1, ARL3, UBTD2, STAG1, MEIG1, PKD1L3, TAF4, MIR3064, HSDL2-AS1, CIPC, SLC37A4, KSR1, HMGCR, PITHD1, IL17D, RMI1, CD47, TTC14, FIGNL1, PKD1P1, GPR180, ALKBH5,
INSIG1, SNRPA1, GPS2, PUM2, SVBP, PHF6, SEC31B, LOC100093631, H2AZ2, LOC100630918, ZSCAN9, MIR5047, DPF1, ZNF844, UBAP2, UBXN7, ACRV1, HNRNPC, CETN3, SKP1P2, FGFR1OP2, KIAA0232, PTK7, ANAPC15, CENPA,
LOC644794, UBAC2, GPRASP2, DLL3, PACRGL, TRAF3IP2-AS1, DBIL5P, C18orf32, MNAT1, CAMTA1, NAIF1, SHTN1, ALMS1P1, FOXN3-AS1, PGBD1, ZNF704, TDRD3, FOXP3, POGZ, CEP295, MEST, MDC1, ERC1, IFT70A, MEAF6,
ARK2N, MIR93, GAB3, MIER3, MBNL3, CXADR, LOC100130027, CCT6A2P, HNRNPA2B1, TTF1, CEP152, HECW2, SGSM2, ASRGL1, SLC6A8, SVIP, H2AZ1, ZNF428, MIR186, CDC34, TENT4A, ARMCX5-GPRASP2, TMEM198, TTLL7, HERC2P2,
WDR53, LARP7, PHF3, ATP9A, MAPK8, ZFP1, TAF1B, KLC1, NSD2, LLGL1, MEIS2, CRHR1, BCL7B, SP3, GSE1, SGK3, ARID3B, AK7, ZBTB39, U2AF1, YEATS2, MIR9-3HG, ZNF182, UBE2T, AGO4,
HADH, PFKFB2, NCOA6, THAP7-AS1, APBB3, WDR73, ATP7B, UBE2Q1, JMY, AKIRIN2, DIAPH3, LOC286367, TCF4, PSTPIP1, PRPF38A, NONO, TBCK, GKAP1, TAS2R5, APLP1, ZNF772, TTLL5, CCNI, CFAP206, LOC100506486,
MRFAP1, RNASEH2C, ZNF833P, UBN2, UNC13A, CENPU, TRIM33, MIR4321, MAZ, SIN3A, BBS1, CRIPAK, MIR548AA1, CPT1B, THUMPD3-AS1, CARS2, TP73, DHX8, STMP1, KCNH4, SPPL2B, ZNF566, DET1, ZNF767P, C15orf40,
MYO1H, ZNF134, SYNE2, PDCL3P4, EME2, LOC100129518, CCDC81, FAM133B, METTL4, ANKRD26, C8orf44-SGK3, ZFP69B, NKTR, SNIP1, ZNF146, ZBED5, RNMT, MED24, UCKL1-AS1, RNU2-2, DEK, EXOSC9, PTBP2, SRSF4, C2CD2L,
BAHCC1, KIF15, TBC1D30, LOC100129931, B3GAT3, RNU2-1, TBC1D14, RGMB-AS1, FOXH1, ELAC1, TRIM28, PITPNM2, MIR548D1, ICA1, GRK3, ZNF271P, SMAD5-AS1, ZNF81, PJA1, NCK2, LOC100129216, SRSF3, GPHN, ABCA11P, KDM6B,
WDR5B, MYO19, MCM3, CRNDE, DNAJC6, SH3BGRL3, PRPF38B, GPC2, LCA5, STMN3, BCAT1, ADGRG4, AGO1, MYL5, RUNDC3A, FANCG, IL18BP, RPS6KA5, PHKA2-AS1, CREB1, TMOD4, LOC100130950, TADA2A, WDFY3, KLHDC3,
PHKA2, GUCY2C, LBR, IRAK1BP1, ARL6IP1, MBD3, HNRNPU, DHRS13, UCHL3, VEZF1, LOC730183, MIR600HG, ZNF618, ZSWIM3, ZSCAN25, PCMTD2, BOC, AGAP6, RBBP7, PAPOLG, MORC2-AS1, FP6628, PAPSS1, ZNF92, CUL9,
DNAJB11, GLRX5, NR2C2, RSBN1, ZFP62, ZNRF2P1, PIK3R3, HAGH, RAD54L2, DYNLT2, AGPAT4, SMARCA5-AS1, TOB2P1, ZNF732, IDI1, BACH2, ZNF197, LINC00652
